# positive regulation of C-C chemokine receptor CCR7 signaling pathway

Organism: Rattus norvegicus
Source: Gene Ontology annotations
Aspect: biological process
Evidence codes: IEA electronic annotation; ISO sequence orthology

Any process that activates or increases the frequency, rate or extent of C-C chemokine receptor CCR7 signaling pathway.

Genes annotated directly (1):
- Trem2 (triggering receptor expressed on myeloid cells 2): involved in, IEA; ISO

Identifier: GO:1903082
Synonyms: positive regulation of C-C chemokine receptor CCR7 signalling pathway; up regulation of C-C chemokine receptor CCR7 signaling pathway; up regulation of C-C chemokine receptor CCR7 signalling pathway; up-regulation of C-C chemokine receptor CCR7 signaling pathway; up-regulation of C-C chemokine receptor CCR7 signalling pathway; upregulation of C-C chemokine receptor CCR7 signaling pathway
Parent terms: is a positive regulation of chemokine-mediated signaling pathway; is a regulation of C-C chemokine receptor CCR7 signaling pathway
Regulates: positively regulates C-C chemokine receptor CCR7 signaling pathway
